Organism: Aspergillus nidulans FGSC A4
Source: Gene Ontology annotations
Aspect: biological process
Evidence codes: IBA biological aspect of ancestor

Genes annotated directly (1):
- ANIA_04546 (KH domain-containing protein): involved in, IBA

GO term: 3'-UTR-mediated mRNA stabilization
An mRNA stabilization process in which one or more RNA-binding proteins associate with the 3'-untranslated region (UTR) of an mRNA.
Identifier: GO:0070935
Synonyms: 3'-untranslated region-mediated mRNA stabilization
Parent terms: is a mRNA stabilization
